# negative regulation of insulin receptor signaling pathway (GO:0046627)

Organism: Homo sapiens
Source: miEAA, GO Annotations mature

microRNAs (5):
hsa-miR-103a-3p hsa-miR-107 hsa-miR-1271-5p hsa-miR-15b-5p hsa-miR-195-5p
